Organism: Homo sapiens
Source: Enrichr library Enrichr Users Contributed Lists 2020
Set type: gene lists contributed by users
Resource: https://maayanlab.cloud/Enrichr

Genes (1249):
AACS, AAMP, AARS2, ABHD16A, ABHD17A, ABHD8, ABT1, ABTB1, ACADS, ACBD7, ACHE, ACKR5, ACOT7, ACTB, ACVRL1, ACY1, ADAM15, ADAMTSL4, ADAMTSL5, ADCK5, ADORA2A, ADPRH, ADRB2, ADRM1, AEBP1,
AGAP2, AGPAT1, AGT, AK1, AKT1, AKT1S1, ALAD, ALDH16A1, ALDOA, ALKBH4, ALKBH6, ALKBH7, ALOX5AP, AMDHD2, AMH, AMN, AMZ1, ANAPC11, ANAPC13, ANGPTL6, ANKRD34A, ANKRD39, ANKRD54, ANKRD9, AP1G2,
AP1S1, AP2S1, AP5B1, APBA3, APBB1, APC2, APEH, APEX1, APLP1, APOE, AQP5, AQP6, ARC, ARHGAP27, ARHGDIG, ARID5A, ARL2, ARL4D, ARL6IP4, ARMC5, ARMC6, ARPC1B, ARSA, ARVCF, ASB16,
ASB6, ASGR1, ASIC4, ASPHD2, ASPNAT, ATF5, ATF6B, ATG101, ATG9B, ATOX1, ATP13A2, ATP1A3, ATP6V0C, ATP6V1F, ATP9A, AURKA, AURKAIP1, AVP, AVPI1, B3GAT3, B9D2, BABAM1, BAD, BAIAP2L2, BAIAP3,
BANF1, BANF2, BARHL1, BAX, BBC3, BCAM, BCAN, BCL7B, BDKRB2, BEGAIN, BEX1, BEX2, BEX3, BIRC5, BLOC1S1, BOK, BOLA1, BOLA2, BOLA2B, BOP1, BORCS6, BPIFC, BSCL2, BSG, BST2,
BTBD17, BTBD2, BTK, C1QA, C1QB, C1QC, C1QL2, C1QTNF12, C1QTNF2, C1QTNF6, C2CD2L, CACTIN, CADM4, CALB2, CALCA, CALHM2, CALY, CARMIL2, CARTPT, CASKIN2, CASTOR1, CAVIN1, CAVIN3, CBARP, CBR3,
CBX4, CBX8, CBY1, CC2D1A, CCDC107, CCDC116, CCDC12, CCDC124, CCDC166, CCDC184, CCDC85B, CCDC85C, CCDC9, CCDC92, CCHCR1, CCK, CCKAR, CCNQ, CD151, CD164L2, CD248, CD52, CD74, CDC34, CDC37,
CDC42EP1, CDIPT, CDK11A, CDK11B, CDK20, CDK5RAP3, CDK9, CDKN2D, CEBPA, CEND1, CENPS, CENPS-CORT, CENPX, CEP131, CFAP126, CFL1, CGB1, CGB2, CGB3, CGB5, CGB7, CGB8, CHCHD10, CHCHD5, CHGA,
CHMP6, CHODL, CHPF, CHST12, CHTF18, CIAO2B, CIDEA, CIMAP1B, CIRBP, CISD1, CISD3, CITED1, CITED4, CKB, CKS1B, CLDN3, CLDN5, CLEC2L, CLEC3B, CLPP, CLTB, CMTM5, CNIH2, CNN2, COA3,
COASY, COL11A2, COL16A1, COL1A1, COL2A1, COL5A3, COL7A1, COL8A2, COL9A2, COL9A3, COMMD1, COMMD4, COMP, COMT, COPE, COPS9, COQ7, CORO1A, CORT, COTL1, COX14, COX4I2, COX5B, COX6A1, COX6B2,
COX6C, COX7C, CPXM1, CRABP1, CRABP2, CRELD1, CRH, CRIP1, CRIP2, CRLF2, CRYAB, CRYBA2, CSF2RA, CSNK1G2, CST3, CST6, CTBP1, CUEDC2, CUTA, CXXC1, CXXC5, CYB561D2, CYB5R3, CYGB, DACT2,
DAPK3, DBNL, DCTN1, DCTPP1, DCXR, DDAH2, DDRGK1, DDT, DDTL, DDX54, DEF6, DHX16, DHX38, DIO3OS, DIRAS1, DLK2, DLL3, DMAC1, DMWD, DND1, DNLZ, DNPEP, DPH2, DPM3, DRAP1,
DRC12, DTX3, DUS3L, DUSP26, DXO, E2F1, ECEL1, ECM1, EDF1, EEF1A2, EEF2, EFEMP2, EFNA2, EGFL8, EGLN2, EGR4, EHMT2, EIF2B2, EIF2B4, EIF3D, EIF3I, EIF3K, EIF6, ELOB, EMC10,
EMILIN1, EMILIN3, EML2, EMP3, ENDOG, ENGASE, ENHO, ENKD1, ENO1, ENO3, EPHB6, EPN1, EPN3, EPOP, EPOR, ERCC2, ERF, ESRRA, ETHE1, EVA1B, EXOC3L4, EXOSC4, FAAP100, FAAP20, FAM110A,
FAM131A, FAM131C, FAM171A2, FAM181A, FAM221B, FAM43A, FASTK, FAU, FBL, FBLL1, FBXL15, FBXL6, FBXL8, FBXO2, FBXW9, FCHO1, FDXR, FES, FGF22, FIBP, FIS1, FKBP10, FKBP2, FKBP8, FLNC,
FLOT1, FLYWCH2, FMC1, FMC1-LUC7L2, FOXA1, FOXD1, FOXJ1, FOXP4, FPGS, FRAT1, FRAT2, FRS3, FSCN1, FUOM, FUZ, FXYD1, FXYD2, FZD9, FZR1, G6PC3, GAA, GADD45B, GADD45G, GADD45GIP1, GAL,
GALE, GALK1, GAS2L1, GATM, GBX2, GCAT, GET4, GIPC1, GJA4, GJC2, GLI1, GLRX5, GNG13, GNG8, GNL1, GOLGA7B, GPAA1, GPATCH3, GPD1, GPN2, GPR137, GPR150, GPR162, GPR6, GPSM3,
GPT, GPX1, GRAP, GRAPL, GRHPR, GRINA, GRWD1, GSTT2, GSTT2B, GTPBP6, GUK1, HACL2, HAGHL, HAP1, HAUS4, HCFC1R1, HCRT, HDGFL2, HES3, HES6, HEXB, HEXIM1, HGH1, HGS, HHATL,
HIC1, HIGD2A, HIGD2B, HINT2, HLX, HMG20B, HMGA1, HOXB8, HOXC5, HPDL, HR, HRAS, HRCT1, HRH3, HS3ST6, HSF4, HSPA1B, HSPA4L, HSPB1, HSPBP1, HSPG2, HYAL2, ICAM5, ID3, IER2,
IER5L, IFI35, IFRD2, IGFBP2, IGFBP6, IGSF8, IMP3, INAFM1, INF2, INMT, INO80B, INSL5, INSYN1, INTS1, IP6K2, IPO4, IQGAP3, IRF2BP1, IRX1, ISLR, ISYNA1, ITGB4, ITM2C, ITPKA, JAG2,
JAK3, JARID2, JOSD2, JPT1, JSRP1, JUN, JUNB, KCNA5, KCNH2, KCNJ4, KCTD14, KCTD17, KCTD2, KDM6B, KHK, KLC2, KLF2, KLHDC8B, KLHDC9, KLK6, KREMEN2, KRT1, KRT10, KRTCAP2, LAGE3,
LAMA5, LAMB2, LAMTOR2, LAMTOR4, LBHD2, LBX1, LDHD, LEFTY1, LEMD2, LENG1, LENG9, LFNG, LGALS1, LHB, LHFPL5, LHX5, LIMD2, LIN37, LIN7B, LLGL1, LLGL2, LMF2, LMNA, LMNB2, LMTK1,
LMTK3, LOXL1, LPCAT4, LRRC10B, LRRC14, LRRC24, LRRC32, LRRC45, LRRC46, LRRC47, LRRC4B, LRRC73, LSM2, LSM4, LSM7, LST1, LTBR, LY6H, LYPD2, LYPLA2, MAD2L1BP, MAF1, MAFA, MAG, MAP1LC3A,
MAP1S, MAP2K2, MAP3K6, MAP3K7CL, MAPK13, MAPK15, MAPK8IP1, MARCKSL1, MATK, MAZ, MBD3, MBD6, MCRIP1, MCRS1, MDFI, MDK, MED11, MED16, MED29, MEG3, MEGF8, MEIS3, MEIS3P1, MEIS3P2, MEPCE,
METTL22, MFAP2, MFSD12, MGP, MIB2, MICALL2, MID1IP1, MIDN, MIEF2, MIER2, MIF, MKNK2, MLF2, MOGAT1, MOGS, MORN5, MOSPD3, MPND, MPST, MRPL11, MRPL12, MRPL14, MRPL20, MRPL28, MRPL34,
MRPL36, MRPL38, MRPL4, MRPL41, MRPL52, MRPL54, MRPL55, MRPS12, MRPS24, MRPS26, MRTO4, MSLN, MT3, MTCH1, MTFP1, MTLN, MTX1, MUS81, MUSTN1, MVB12A, MVK, MVP, MXD3, MYADML2, MYH14,
MYH7B, MYL4, MYL6, MYL6B, MYL9, MYPOP, N4BP3, NAA38, NAB2, NAGPA, NAPRT, NAT14, NAT9, NCDN, NCKAP5L, NCLN, NDUFA11, NDUFA2, NDUFA3, NDUFA6, NDUFA7, NDUFA8, NDUFAF3, NDUFAF8, NDUFB10,
NDUFB11, NDUFB7, NDUFB8, NDUFB9, NDUFC1, NDUFC2, NDUFC2-KCTD14, NDUFS6, NDUFS7, NDUFS8, NDUFV1, NECAB2, NEK8, NELFE, NENF, NEU1, NEURL2, NEUROD2, NFATC4, NFKBIA, NFKBIB, NGB, NGFR, NHP2, NINJ1,
NKX6-2, NLE1, NOL12, NOL3, NOL6, NOP53, NOSIP, NPB, NPDC1, NPEPL1, NPM3, NPPC, NPRL2, NPTX2, NPY, NR1H2, NR2F6, NR5A1, NRGN, NSL1, NT5C, NTHL1, NUBP2, NUDC, NUDT14,
NUDT16L1, NUDT18, NUDT22, NUDT3, NXPH3, NXPH4, NYAP1, OAZ1, ODF4, OGFOD2, OGFR, OLIG1, ORAI1, ORMDL3, OST4, OTP, OXT, PACSIN3, PAFAH1B3, PALM, PANX2, PAQR6, PARD6A, PARK7, PARP10,
PAXX, PCBP4, PCOLCE, PCP4, PCSK1N, PCSK4, PCYT2, PDGFA, PDLIM2, PDLIM4, PDLIM7, PDXP, PEBP1, PEX16, PFDN6, PFKL, PGAM2, PGF, PGLS, PHETA1, PHGDH, PHLDA1, PHLDA3, PHOX2B, PHYHIP,
PI16, PIAS4, PIH1D1, PIM3, PIN1, PINK1, PKM, PKN3, PKP3, PLCXD1, PLD3, PLEKHH3, PLEKHJ1, PLK1, PLK5, PLPP2, PLPPR2, PLPPR3, PMCH, PMCHL1, PMCHL2, PMF1, PMF1-BGLAP, PMM1, PMVK,
PNCK, PNOC, PODXL2, POLD1, POLD2, POLL, POLR2E, POLR2F, POLR2I, POLR2L, POLRMT, POR, POU3F1, PPAN, PPAN-P2RY11, PPDPF, PPP1R14A, PPP1R14B, PPP1R16A, PPP1R1B, PPP1R35, PPP1R37, PPT2, PRCD, PRDX2,
PRDX5, PRELID1, PRKCSH, PRPH, PRR22, PRSS22, PRSS50, PRSS53, PSD, PSENEN, PSMB3, PSMB4, PSMB5, PSMB6, PSMC3, PSMC3IP, PSMC5, PSMD3, PSMD4, PSMG3, PSTPIP1, PTGDR2, PTGDS, PTMS, PTOV1,
PTPN7, PTRH1, PTTG1, PTTG2, PTTG3P, PUF60, PUS1, PVALB, PYCR2, PYM1, QDPR, QPRT, R3HDM4, RAB24, RABAC1, RABEP2, RABGGTA, RAC3, RACK1, RAMP3, RANGAP1, RARRES2, RASSF7, RBCK1, RBP1,
RCE1, RCN3, RCOR2, REEP4, RELL2, REM2, REP15, RESP18, REX1BD, REXO1, RFNG, RGL2, RGS11, RHBDD3, RHOB, RHOG, RHOV, RHPN1, RIC8A, RILP, RING1, RINL, RITA1, RLN3, RNASEH2C,
RND2, RNF112, RNF126, RNF187, RNF208, RNF223, RNY1, ROM1, ROMO1, RPL10A, RPL11, RPL14, RPL18, RPL18A, RPL19, RPL23A, RPL27, RPL28, RPL29, RPL34, RPL36, RPL37, RPL37A, RPL37AP8, RPL38,
RPL7A, RPL8, RPLP0, RPLP0P6, RPLP1, RPLP2, RPP21, RPRM, RPRML, RPS11, RPS12, RPS13, RPS14, RPS15, RPS16, RPS18, RPS19, RPS2, RPS20, RPS21, RPS26, RPS26P11, RPS28, RPS29, RPS5,
RPS6KA4, RPS6KB2, RPS8, RPS9, RPSA, RPSA2, RPUSD1, RPUSD3, RRAD, RRP1, RRP7A, RRP7BP, RRP9, RTN2, RUNDC3A, RUVBL2, S100A1, S100A16, SAC3D1, SAMD1, SAMD14, SAPCD1, SAPCD2, SARS2, SART1,
SAXO4, SCAF1, SCAND1, SCARF2, SCRIB, SCRN2, SCRT1, SDHAF4, SEC61B, SELENOM, SELENOW, SEMA4C, SEMA6B, SERTAD1, SF3B5, SFN, SFRP5, SGTA, SH2D3C, SH3BGRL3, SH3BP5L, SH3GLB2, SHD, SHF, SHISA4,
SHISA8, SIGIRR, SIRT6, SIVA1, SIX5, SKOR1, SLC12A9, SLC16A11, SLC17A9, SLC22A17, SLC25A10, SLC25A19, SLC25A22, SLC25A34, SLC25A39, SLC27A4, SLC2A6, SLC30A3, SLC32A1, SLC33A2, SLC35E4, SLC35H1, SLC39A3, SLC41A3, SLC44A4,
SLC52A1, SLC52A2, SLC52A3, SLC61A1, SLC75A1, SMDT1, SMIM1, SMIM12, SMIM26, SMTNL2, SNAPC2, SNCB, SNCG, SNHG10, SNHG15, SNHG20, SNHG8, SNRNP25, SNRPA, SNRPB, SNRPD2, SNX17, SOX10, SPACDR, SPAG7,
SPC24, SPHK1, SPHK2, SPINT2, SPN, SPNS1, SPOCD1, SPOUT1, SPPL2B, SPR, SPSB2, SPTBN5, SRARP, SREBF1, SRM, SRMS, SRP14, SSBP4, SSNA1, SSPN, SST, STK11, STMN3, STOML1, STX1A,
SULT4A1, SVBP, SYDE1, SYNE4, SYT3, TADA3, TAF10, TAF1C, TALDO1, TAP2, TARBP2, TBC1D17, TBCB, TBCC, TBL3, TCAP, TEAD2, TECPR1, TEKT2, TEPSIN, TEX101, THAP11, THAP3, THAP7, THEM6,
THOC6, THOP1, TIE1, TIGD5, TIMM10, TIMM13, TIMM50, TINAGL1, TIPE2, TKT, TLE2, TLNRD1, TLX3, TM2D3, TMBIM6, TMEM101, TMEM109, TMEM119, TMEM121, TMEM132A, TMEM140, TMEM151A, TMEM158, TMEM160, TMEM179,
TMEM191B, TMEM191C, TMEM200B, TMEM201, TMEM203, TMEM205, TMEM208, TMEM223, TMEM240, TMEM256, TMEM259, TMEM37, TMEM41A, TMEM59L, TMEM88, TMEM91, TMUB1, TNFAIP2, TNFRSF12A, TNFRSF13B, TNFRSF4, TNK2, TNNI3, TNNT1, TOMM5,
TOMM7, TOR4A, TPGS1, TPI1, TPPP3, TPRN, TRABD, TRADD, TRAF4, TRAPPC6A, TRIB3, TRIM47, TRIM72, TRIP6, TRMT112, TRMT61A, TSEN34, TSEN54, TSPO, TSR3, TST, TSTD1, TTC22, TTC9B, TUBA1B,
TUBA1C, TUBB2A, TUBB4A, TUSC1, TWF2, TXN2, TXNRD2, UAP1L1, UBALD1, UBALD2, UBB, UBC, UBXN1, UBXN6, UCHL1, UCN, UCP2, UFSP1, UNC13D, UNCX, UNG, UQCC2, UQCC3, UQCR10, UQCR11,
UQCRC1, UQCRQ, USE1, USF1, VASP, VEGFB, VGF, VIM, VPS18, VPS28, VPS37D, VPS51, VSTM2L, VWA1, WASH2P, WASH3P, WASH4P, WASH6P, WASHC1, WBP1, WDR18, WDR54, WDR6, WDR83OS, WDR89,
WNT10A, WNT6, WRAP73, XYLT2, YDJC, YIF1B, YIPF3, YJEFN3, YJU2, YPEL3, ZBTB17, ZBTB32, ZBTB48, ZBTB7B, ZC3H7A, ZDHHC12, ZFAND2B, ZFAS1, ZKSCAN3, ZKSCAN4, ZNHIT1, ZNHIT2, ZSCAN10, ZYX

Gene list: Upregulated genes in WT brain
